purine nucleoside triphosphate catabolic process
Sus scrofa, Gene Ontology annotations

The chemical reactions and pathways resulting in the breakdown of purine nucleoside triphosphate, a compound consisting of a purine base linked to a ribose or deoxyribose sugar esterified with triphosphate on the sugar.

Identifier: GO:0009146
Synonyms: purine nucleoside triphosphate breakdown; purine nucleoside triphosphate catabolism; purine nucleoside triphosphate degradation
Parent terms: is a purine nucleoside triphosphate metabolic process; is a nucleoside phosphate catabolic process
Child terms with annotated genes: purine deoxyribonucleoside triphosphate catabolic process (2)
Aspect: biological process
Evidence codes: IBA biological aspect of ancestor

Genes annotated directly (1):
- ITPA (inosine triphosphatase): involved in, IBA

Further genes annotated to more specific terms (2):
NUDT15, SAMHD1
